# AACGGAA

Organism: Mus musculus
Source: miEAA, miRBase Seed family mature

microRNAs (1):
- mmu-miR-191-5p
